Organism: Caenorhabditis elegans
Source: Alliance of Genome Resources disease annotations
Evidence codes: IEA electronic annotation

Associated genes (1):
- acr-3 (Acetylcholine receptor subunit beta-type acr-3): implicated via orthology, IEA based on CHRNB1 (Hsa)

Disease: congenital myasthenic syndrome 2A
A congenital myasthenic syndrome characterized by autosomal dominant inheritance of postsynaptic neuromuscular junction defects, early-onset progressive muscle weakness, and prolonged opening and activity of the acetylcholine receptor channel that has material basis in heterozygous mutation in the CHRNB1 gene on chromosome 17p13.
Identifier: DOID:0110681
Synonyms: CMS2A; CMS IIA; congenital myasthenic syndrome 2A slow-channel
Parent terms: is a autosomal dominant disease; is a congenital myasthenic syndrome
